PID_BCR_5PATHWAY
Rattus norvegicus, MSigDB C2, Enrichment Map gene sets

Note: members projected from human orthologs

Genes (56):
- Akt1 (AKT serine/threonine kinase 1)
- Bcl10 (BCL10, immune signaling adaptor)
- Bcl2a1 (BCL2-related protein A1)
- Blnk (B-cell linker)
- Btk (Bruton tyrosine kinase)
- Camk2g (calcium/calmodulin-dependent protein kinase II gamma)
- Cd22 (CD22 molecule)
- Cd72 (Cd72 molecule)
- Cd79b (CD79b molecule)
- Chuk (component of inhibitor of nuclear factor kappa B kinase complex)
- Csk (C-terminal Src kinase)
- Csnk2a1 (casein kinase 2 alpha 1)
- Dapp1 (dual adaptor of phosphotyrosine and 3-phosphoinositides 1)
- Dok1 (docking protein 1)
- Elk1 (ETS transcription factor ELK1)
- Ets1 (ETS proto-oncogene 1, transcription factor)
- Fcgr2b (Fc gamma receptor 2B)
- Fos (Fos proto-oncogene, AP-1 transcription factor subunit)
- Grb2 (growth factor receptor bound protein 2)
- Hras (HRas proto-oncogene, GTPase)
- Ikbkb (inhibitor of nuclear factor kappa B kinase subunit beta)
- Ikbkg (inhibitor of nuclear factor kappa B kinase regulatory subunit gamma)
- Jun (Jun proto-oncogene, AP-1 transcription factor subunit)
- Lyn (LYN proto-oncogene, Src family tyrosine kinase)
- Malt1 (MALT1 paracaspase)
- Map2k1 (mitogen activated protein kinase kinase 1)
- Map3k1 (mitogen-activated protein kinase kinase kinase 1)
- Map3k7 (mitogen activated protein kinase kinase kinase 7)
- Map4k1 (mitogen activated protein kinase kinase kinase kinase 1)
- Mapk1 (mitogen activated protein kinase 1)
- Mapk14 (mitogen activated protein kinase 14)
- Mapk3 (mitogen activated protein kinase 3)
- Mapk8 (mitogen-activated protein kinase 8)
- Nfkb1 (nuclear factor kappa B subunit 1)
- Nfkbia (NFKB inhibitor alpha)
- Nfkbib (NFKB inhibitor beta)
- Pdpk1 (3-phosphoinositide dependent protein kinase-1)
- Pik3r1 (phosphoinositide-3-kinase regulatory subunit 1)
- Plcg2 (phospholipase C, gamma 2)
- Pou2f2 (POU class 2 homeobox 2)
- Ppp3ca (protein phosphatase 3 catalytic subunit alpha)
- Ppp3cb (protein phosphatase 3 catalytic subunit beta)
- Ppp3cc (protein phosphatase 3 catalytic subunit gamma)
- Pten (phosphatase and tensin homolog)
- Ptpn6 (protein tyrosine phosphatase, non-receptor type 6)
- Ptprc (protein tyrosine phosphatase, receptor type, C)
- Rac1 (Rac family small GTPase 1)
- Raf1 (Raf-1 proto-oncogene, serine/threonine kinase)
- Rasa1 (RAS p21 protein activator 1)
- Rela (RELA proto-oncogene, NF-kB subunit)
- Sh3bp5 (SH3-domain binding protein 5)
- Shc1 (SHC adaptor protein 1)
- Sos1 (SOS Ras/Rac guanine nucleotide exchange factor 1)
- Syk (spleen associated tyrosine kinase)
- Traf6 (TNF receptor associated factor 6)
- Vav2 (vav guanine nucleotide exchange factor 2)
